Organism: Gallus gallus
Source: Gene Ontology annotations
Aspect: biological process
Evidence codes: IBA biological aspect of ancestor; IEA electronic annotation

Genes annotated directly (2):
- PNP (purine nucleoside phosphorylase): involved in, IBA
- XDH (xanthine dehydrogenase): involved in, IEA

GO term: inosine catabolic process
The chemical reactions and pathways resulting in the breakdown of inosine, hypoxanthine riboside, a nucleoside found free but not in combination in nucleic acids except in the anticodons of some tRNAs.
Identifier: GO:0006148
Synonyms: inosine breakdown; inosine catabolism; inosine degradation
Parent terms: is a inosine metabolic process; is a purine ribonucleoside catabolic process
